Organism: Xenopus tropicalis
Source: Gene Ontology annotations
Aspect: molecular function
Evidence codes: IBA biological aspect of ancestor; IEA electronic annotation

Genes annotated directly (2):
- hmgcl: enables, IEA; IBA
- hmgcll1: enables, IEA; IBA

GO term: hydroxymethylglutaryl-CoA lyase activity
Catalysis of the reaction: (S)-3-hydroxy-3-methylglutaryl-CoA = acetoacetate + acetyl-CoA.
Identifier: GO:0004419
Parent terms: is a oxo-acid-lyase activity
